Disease: High Risk Acute Myeloid Leukemia
Species: Homo sapiens
Database: DisGeNET, all sources
UMLS: C4744720
Class: Neoplastic Process

Score below 0.1, mostly text-mined (6):
ANGPT2 CCR7 MECOM MSD SCT MIR182
